# positive regulation of neuron maturation

Organism: Macaca mulatta
Source: Gene Ontology annotations
Aspect: biological process
Evidence codes: IEA electronic annotation

Any process that activates or increases the frequency, rate or extent of neuron maturation.

Genes annotated directly (1):
- MAP3K13 (mitogen-activated protein kinase kinase kinase 13): involved in, IEA

Identifier: GO:0014042
Synonyms: up regulation of neuron maturation; up-regulation of neuron maturation; upregulation of neuron maturation
Parent terms: is a regulation of neuron maturation; is a positive regulation of cell maturation
Regulates: positively regulates neuron maturation
